response to erythropoietin
Rattus norvegicus, Gene Ontology annotations

Any process that results in a change in state or activity of a cell or an organism (in terms of movement, secretion, enzyme production, gene expression, etc.) as a result of an erythropoietin stimulus. Erythropoietin is a glycoprotein hormone that controls erythropoiesis.

Identifier: GO:0036017
Parent terms: is a response to cytokine
Child terms with annotated genes: cellular response to erythropoietin (10)
Aspect: biological process
Evidence codes: IDA direct assay; IEP expression pattern

Genes annotated directly (6):
- Bcl2 (BCL2, apoptosis regulator): involved in, IEP PMID:26261574
- Bcl2l1 (Bcl2-like 1): involved in, IEP PMID:18838949
- Creb1 (cAMP responsive element binding protein 1): involved in, IDA PMID:17368520
- Hamp (hepcidin antimicrobial peptide): involved in, IEP PMID:18306987
- Nos3 (nitric oxide synthase 3): involved in, IEP PMID:29122552
- Socs1 (suppressor of cytokine signaling 1): involved in, IEP PMID:22796671

Further genes annotated to more specific terms (9):
Cd40, Epo, Epor, Gsk3b, Jak2, Kit, Mt2, Nanog, Stat5b
